Hoxc10 (homeobox C10)
Mus musculus, ChIP-Atlas target genes

Method: ChIP-seq peaks within 1 kb of the transcription start site, averaged over public experiments; at most 1,000 genes are listed

Genes ranked by mean peak score (1000):
Hoxc5, Hdx, Hoxa4, H4c11, Hoxc4, Hoxb4, Zdhhc7, Zfp64, St3gal2, Arln, Hoxa5, Hoxd4, Or4c101, Cyp17a1, Fcer1a, Vps36, Adam28, Krt222, Hoxd9, Fzd10, Hnrnpd, Klhl5, Tas2r114, Ctbs, Serpinb12,
Mrps18c, Helq, Gnat3, Clec5a, Popdc3, Bpnt1, Smad4, Cp, Zfp663, Tecrl, Sft2d1, Hoxb8, Crb1, Apcs, Or8c20, Arfgef1, Anxa10, Oacyl, Scn1a, Trim2, Papss1, Nr6a1, Or5k1b, Tti2, Hoxd3,
Sprr2d, Rbm25, Pcdhga11, Mbnl1, Or4a68, Ctnnd1, Clasp2, Dct, Oxr1, Calcr, Alyref2, Sumf1, Zfp317, Crp, Or9s18, Prdm13, Hoxd8, Snx5, Mgme1, Cbfa2t2, Asmt, Hoxb5, Hoxc6, Sema6d, Ttr,
Myo10, Lrrc19, Oxnad1, Dph3, Rhot2, Phc2, Art3, Celf4, Atg4c, Gpr137b, Tmem87b, Ranbp9, Or4g7, Hoxb7, Mad2l2, Draxin, Elavl4, Tfec, Jakmip2, C1qtnf9, Bmp2, Ngdn, Tlk1, Eps8, Potefam1,
Gm5622, Ckap2l, Trim3, Tcim, Or5m5, Mttp, Rps23, Dclk1, Ifna16, Gtpbp1, Spp2, Ccdc174, Ccnt2, Timm10, Ajuba, Pik3r1, Klrk1, Pus10, Apol11b, Stra6l, Skida1, Zfp42, Sox6, Gcnt2, Radil,
Zkscan1, Aktip, Apol11a, Or8k3, Shcbp1, Msl3l2, Cmtr1, Aspn, Vxn, Gm3667, Or10al5, Agk, Serpinb7, Tex14, Wdr95, Ddx4, Nsmce3, Or4c112, Smarcad1, Or5k17, Selenoi, Or4p7, Mutyh, Btbd8, Or56b34,
Cntn3, Adipor2, Bnip2, Tspyl3, Slc22a14, Or6c219, Dync2i2, Pde6a, Palld, Hoxa9, Pou1f1, Zfp870, Obox7, Msr1, Tmem154, Ppfia2, Shisa3, Hspa14, Cdnf, Cnbd1, Dus1l, Cxxc4, Fam117a, Klra1, Kcnip2,
Or7e165, Slc35f5, Zfp473, Vrk3, Ngef, Neu2, Fgfr3, Commd3, Akap9, Sdhaf4, Psd3, Spink14, Sesn1, Drosha, 6030458C11Rik, Pcnx3, Map3k11, Dnah5, Zup1, Or5d35, Clca3b, Sis, Pard6g, Dnm2, Skint2,
Or8j3, Trim23, Or6c217, Hsd17b12, Rnf4, Vmn1r66, Hoxa2, Sephs1, Uts2b, Pdp1, Sh3pxd2a, Plch1, Hoxa11, LTO1, Vmn1r232, Tgfbrap1, AI597479, Prkcg, Schip1, Enpp3, Angpt1, Lyrm7, Sfi1, Dars1, Zfp608,
Pak3, Abt1, Tshz3, C2cd5, Spock3, Spink10, Fbxo38, Or13a20, Wdr47, Mgat5, H2bc14, Smim18, Pou2af1, Vmn2r74, Prrx1, Chchd2l2, Cnr1, Iftap, Or11h7, Map2, Zbtb20, Kmt5c, Or4a69, Try5, Impa1,
Birc2, Zfp821, Fer, Tnks2, Greb1, Nup107, Uqcc1, Mn1, Vamp9, Tmem184c, Elf2, Cplx2, Krt85, Krt83, H4f16, Ntaq1, Or4c103, Tmem181a, Sntb2, Sgip1, Sfxn2, Arl3, Osbpl9, Ripor2, Ppfia1,
Vmn2r78, Zfp746, Tpd52l2, Or52d13, Or7e169, Wdr6, Maco1, Got2, Rapgef4, Elmo2, Uqcrc1, Tmco5a, Hoxc12, Rcan2, Ccdc60, Hsdl2, Tcaf1, Foxc2, Mfsd8, Hoxa3, Mllt10, Kif27, Or5m11b, Akr1c6, Ing3,
Ccng2, Lpar4, Or13n4, Cic, Ptger2, Hand2, Atg10, Golga5, Rtcb, Iqschfp, Iqcj, Cux1, Or52ac1, Galk2, Cops2, Pcdha10, Zfp820, H6pd, AB010352, Dynlt2a2, Dynlt2a3, Actbl2, Or5m8, Mettl15, Dhx33,
Clptm1, Snrpb2, Slc25a25, Ift74, Or4f7, Nabp1, Rgs5, Cmas, Borcs7, Egr2, Pdcd6ip, Myt1, Reln, Oasl1, Nell2, Raet1e, Raet1a, Chchd5, Psma2, Mrpl32, Zfp146, Kpna6, Supt6, Cdh9, Or8b57,
Gm10406, Rpl38, Garre1, Tmem260, Arap3, Invs, Erp44, E4f1, Mical1, Lta4h, Or52z1, Tcte3, Dio2, Med6, Rbm46, Cox20, Abca8b, Zfand6, Fmo2, Eapp, Pou6f1, Mkrn3, Or8g27, Nr2f1, Eif3f,
Zfp949, Spag9, Cep170, Ranbp2, Polr3gl, Osbp, Slc25a39, Lrrtm2, Strbp, Or10ag52, Sgpp1, Or5k15, Stk38l, Sec22c, Nrxn1, Ptk2, Fyco1, Dnaaf9, Npas4, Tlx3, Cfap58, Pum1, Etv3, Thsd7a, Ermardl1,
Rbfox2, Lsm6, Zfp503, Sspn, 2010106E10Rik, Nmral1, Aebp1, Il17d, Tenm1, Arpp21, Postn, Pafah1b2, Engase, Scg3, Hspa9, Coq3, Med12l, Vmn1r180, Ralbp1, Sos1, Mtnr1a, Cdhr17, Gask1b, Anxa13, Uimc1,
Ermard, Lars2, Lin28b, Atp6v1e2, Or8h8, Sh3bp5, Zfp946, Or5p57, Pip5k1c, Ap1s2, Trappc2b, Pgk1, Hmgn1, Smarca2, Cox8c, Sulf2, Sdf2, Mrpl22, Zfp260, Tspyl4, Trim41, Arpc2, Trio, Tcp11l1, Ppp2r3a,
Kbtbd6, Cmklr2, Aff3, Coq10a, Gclm, Eya1, Gins3, Trappc13, Shld3, Supt4b, Stk33, Rbm33, Clock, Stat3, Vmn2r117, Sik3, Gramd1a, Lyrm4, Fars2, Zfp27, Meig1, Defb3, H2bc27, Galnt11, Cpa2,
Larp1, Fgd4, Tmem178, Celf3, Samd8, Tyw1, Sbds, Ubl3, Ermardl2, Gpr141b, Srsf11, Spmip7, Rab18, Actn4, Zkscan5, Cdk15, Cdh12, H2-M10.1, Cyp4f17, Hes3, Fdft1, Rgma, Slc39a10, Or5m13b, Ndufb5,
Robo2, Pnrc1, Klhl1, Zfp945, Aven, Gfral, Ado, Mrpl15, Gpat4, Rpl4, Ercc5, Nup133, Zfp661, Mrps5, Prame62, Or52n4, Slc8a1, Or4k35, Defb29, Ifna9, Esrrg, Med13l, 4930550C14Rik, Jpt2, 2310002L09Rik,
Or4k47, Amdhd2, Akt3, Maz, Zfp658, Or5w13, Rufy3, Jmjd1c, Trp53bp1, Crisp3, Rfx4, Fbxl2, Riok3, Calm3, Zdhhc16, Exosc1, Esr1, Uckl1, Rpl3, Rnf32, Cyp19a1, Ift38, 1700037C18Rik, Eif3a, Caps2,
Btnl12, Adam32, Hoxb13, Senp2, Colec12, Ankrd40, Tro, Setd1a, Or10d4b, Baz1a, Elavl2, Tnpo1, Zfp628, Ogn, Fmc1, Pdk2, Zmym6, Epc1, Adam18, Slc7a1, Or10ab5, Dynll1, Coq7, Zswim8, Setdb1,
Bche, Slc25a51, Hps5, Gtf2h1, Kcnj8, Erg, Or5b113, Mepe, Zfp385b, Wdr7, Insyn2b, Ifna12, Nudcd1, Hoxc11, Eny2, Plekhf2, Asb5, Phpt1, Gng2, Dcun1d4, Krt9, Pitrm1, Ecpas, Ttll11, Tfpt,
Prpf31, Ctbp2, Snrpc, Podxl, Kdm4c, Fam181a, Or5ac15, Eif5a, Gm2237, Mettl2, Gcdh, Wdr49, Slc9a6, Lama3, Tgif1, Dnaaf10, Pno1, Eif4b, Gtpbp10, Esco1, Eef2k, Or4a2, Meis2, Repin1, Percc1,
Dad1, Abhd4, Rnmt, Nfyc, Gspt1, Mims1, Nebl, Dipk1a, Acot7, Nacc2, Adam29, Psmg2, Or5p81, Kmt2a, Cep76, Cdk19, Nr4a2, Bclaf1, Rasgef1c, Cryzl2, Ckb, Bid, Taf9, Rad17, Mia2,
Ak6, Cdh10, Armcx4, Lce3b, Haus4, 2610042L04Rik, Rhag, Polg, Krt84, Rxrg, Snrpn, Chd7, Rrs1, Scfd1, Larp4, Kctd5, Ndufaf4, Bola1, Alg9, Acot1, Npc2, Zeb2, Rps29, Or10a3, Sulf1,
Tlr4, Golph3l, Caly, Tut1, Rarb, Rora, Pcm1, Ddx54, Mrpl45, Tas2r110, V1rd19, V1rd18, Sall1, Fam174b, Tmem183a, Srpk2, Nyap2, Dcn, Atxn7l3b, Cpeb3, Rapgef6, Lmbr1, Armc8, Tceal3, Cntf,
Zfp143, Ufc1, Pdss1, Ankrd10, Spink7, Prickle2, Hint1, Zranb2, Cfap97, Vmn2r68, Itch, Vmn1r183, Zfp438, D630045J12Rik, Aasdh, Or5an6, Clec9a, Hdac4, Cdsn, Npy1r, Bod1, Morf4l1b, Dhrs3, Atad2, Dcaf11,
Zfp963, Dusp4, Natd1, Zscan20, 1110004F10Rik, Bank1, Zbtb18, Tph2, Itprid2, Zfp521, B3galt1, Dmtn, Mfsd1, Hdac9, Vdac2, Zfp61, Akap11, Gpbp1l1, Cog3, Or1n1b, Rfx6, Pjvk, Dpy19l1, Cfi, Gtf3c6,
Cenpc1, Rab13, Nsfl1c, Man1b1, Scgn, Mynn, Mrps31, Elovl6, Cutc, Cox15, Top3b, Adh4, Rbm12b2, Rai1, Mre11a, Ankrd49, Anapc10, Abce1, Zswim2, Srsf7, Krtap3-1, Tm4sf4, Rrm1, Or7g29, Glul,
Pdp2, Gng4, Clnk, Tle4, Nudcd3, Nrep, Cstf2t, Clcn4, Cck, Ipo13, Mtf2, H3c1, H1f1, Clcn3, Ptprz1, Unc80, Cd160, Abr, Fignl1, Aftph, Igsf23, Ddx39b, Ate1, Vps33a, Serpinb8,
Pcdhb13, Cops8, Klb, Crisp4, Tjp3, Gpr19, Gm4791, Wdr11, Reep2, Rffl, Pdia6, Map9, Rdm1, Poglut3, Cdc42bpa, Syk, Slc25a24, Ttc1, Or10ag59, Rab5b, Nucleolin, Gpi1, Diaph1, Ddx1, Trp53bp2,
Pts, Rpl21, Pnn, Or2n1e, Arpin, Topors, Tcta, Sprtn, Tzmp1, Sart3, Rhoa, Iscu, Exoc8, Vcp, Zc3h8, Rergl, Gm5165, Pvr, Flywch1, Cntn1, Tas2r107, Stag1, Zfp672, Or4c104, Or10ag60,
Tff3, Ogfod3, Hexd, H2bc8, H2ac8, Or4p22, Zfp947, Hpgd, Mrtfa, Srrm2, Ppm1k, Or5b12, Or7a39, Rabgap1l, Pde4b, Tom1l2, Drc3, Amy2a5, Amy2a4, Amy2a3, Amy2a2, Slc16a7, Mtg1, Thoc1, Sc5d,
Rabl2, Paqr3, Hnrnpa1, Cbx5, Ppp2r2b, Srbd1, Rfxank, Mef2bl, Borcs8, Tbc1d10b, Mylpf, Peli1, Ilf2, 6820408C15Rik, Spart, Tmcc1, Cnot8, Xrcc5, Ric8b, Klhl24, Ube3c, Slc38a4, Cylc1, Otud7a, Or5b121,
Rsrc1, Nfat5, Rnf130, Rbm6, Or8k27, Myh2, Plpp3, Gm20346, Knl1, Rad54b, Ano3, Tstd2, Srd5a1, Rock1, Nsun2, Ncbp1, 1810010H24Rik, Smad1, Akap19, Polr3f, Gm527, Dzank1, Cul2, Prkacb, Pias3,
Phrf1, Glipr1l3, Zfp689, Stk35, Sertad2, Kif13a, Itfg2, Neurog2, Immt, Zfp580, Kdg4, Ugt2a3, Tmem69, Zfhx4, Sec11a, Nup85, Tmem60, Phtf2, Csn1s2b, Sumo2, Sppl2b, Lsm7, Rpl5, Chkb, Fbxw7,
Creb3l2, Crot, Bahcc1, Tmx1, Homer1, Brcc3dc, Elk1, Abcb5, Yars1, Mapk1, Ndufb3, Hycc2, Ube2h, Prpf8, Mapk6, Map1b, Ssbp3, Mcoln1, Ctdsp1, Cpsf4l, Pth1r, Ndst4, Lrrcc1, H2bc6, Gmcl1,
Chordc1, Twf1, Hacd1, Gm8126, Get1, Zfp637, Tpm3, Itgb1, Eef1akmt2, Zfp354b, Tatdn1, Pabpc1, Ndufb9, Ctdp1, Btbd9, Vmn1r152, Vmn1r104, Selenov, Tmem100, Smim11, Kifap3, Lims1, Prok2, Heatr5b, Gpatch11
